Organism: Rattus norvegicus
Source: Alliance of Genome Resources disease annotations
Evidence codes: IEA electronic annotation

Associated genes (1):
- Pde3a (phosphodiesterase 3A): implicated via orthology, IEA based on PDE3A (Hsa)

Disease: hypertension and brachydactyly syndrome
A syndrome characterized by brachydactyly type E, severe salt-independent but age-dependent hypertension, an increased fibroblast growth rate, neurovascular contact at the rostral-ventrolateral medulla, altered baroreflex blood pressure regulation, and increased risk of stroke when untreated that has material basis in heterozygous mutation in PDE3A on 12p12.2.
Identifier: DOID:0111247
Synonyms: Bilginturan brachydactyly; Bilginturan syndrome; BRACHYDACTYLY-ARTERIAL HYPERTENSION SYNDROME; brachydactyly type E with short stature and hypertension; brachydactyly with hypertension; HTNB
Parent terms: is a brachydactyly; is a autosomal dominant disease; is a hypertension; is a syndrome
